# palmitoyl-CoA 9-desaturase activity

Organism: Macaca mulatta
Source: Gene Ontology annotations
Aspect: molecular function
Evidence codes: IBA biological aspect of ancestor

Catalysis of the reaction: hexadecanoyl-CoA + 2 Fe(II)-[cytochrome b5] + O2 + 2 H(+) = (9Z)-hexadecenoyl-CoA + 2 Fe(III)-[cytochrome b5] + 2 H2O.

Genes annotated directly (1):
- SCD (stearoyl-CoA desaturase): enables, IBA

Identifier: GO:0032896
Synonyms: palmitoyl-CoA delta9-desaturase activity
Parent terms: is a acyl-CoA desaturase activity
